Compound: CHLOROACETOXYQUINOLINE
Species: Homo sapiens
Database: Probes & Drugs

Targets (4):
- CYP3A4 (cytochrome P450 family 3 subfamily A member 4): biochemical pActivity 5.3
- ALOX12 (arachidonate 12-lipoxygenase, 12S type): biochemical pActivity 5.65
- RORC (RAR related orphan receptor C): biochemical pActivity 6.2
- KDM4E (lysine demethylase 4E): biochemical pActivity 4.75
